mir-486
Homo sapiens, miEAA, miRBase Family precursor

microRNAs (2):
- hsa-mir-486-2
- hsa-mir-486-1
